frontorhiny
Homo sapiens, GenCC gene-disease validity submissions

Identifier: MONDO:0007636

Genes (1):
- ALX3 (ALX homeobox 3): definitive (autosomal recessive, ClinGen) PMID:19409524 PMID:20534379; strong (autosomal recessive, Labcorp Genetics (formerly Invitae)) PMID:11641221 PMID:19409524; supportive (autosomal recessive, Orphanet) PMID:19409524; definitive (autosomal recessive, G2P) PMID:19409524 PMID:22106187; 1 more
